# carbohydrate:monoatomic cation symporter activity

Organism: Homo sapiens
Source: Harmonizome dataset GO Molecular Function Annotations 2025
Set type: molecular function
Association: gene-molecular function associations from curated gene annotations
Measurement: association by literature curation

Genes (11):
- SLC17A5 (solute carrier family 17 member 5)
- SLC23A1 (solute carrier family 23 member 1)
- SLC2A10 (solute carrier family 2 member 10)
- SLC2A9 (solute carrier family 2 member 9)
- SLC5A1 (solute carrier family 5 member 1)
- SLC5A10 (solute carrier family 5 member 10)
- SLC5A11 (solute carrier family 5 member 11)
- SLC5A2 (solute carrier family 5 member 2)
- SLC5A3 (solute carrier family 5 member 3)
- SLC5A4 (solute carrier family 5 member 4)
- SLC5A9 (solute carrier family 5 member 9)

Link: http://amigo.geneontology.org/amigo/term/GO:0005402
